Organism: Xenopus laevis
Source: Gene Ontology annotations
Aspect: molecular function
Evidence codes: IEA electronic annotation

Genes annotated directly (1):
- glyctk.L: enables, IEA

GO term: glycerate kinase activity
Catalysis of the reaction: D-glycerate + ATP = 3-phospho-D-glycerate + ADP + 2 H+.
Identifier: GO:0008887
Parent terms: is a kinase activity; is a phosphotransferase activity, alcohol group as acceptor
